ZNF138 (Homo sapiens): relations recorded in curated interaction databases

ZNF138 interacts with ARHGAP24 (BioGRID) [PMID 36168627]; BCCIP (IntAct/BioGRID) [PMID 32296183]; DHPS (IntAct/BioGRID) [PMID 25416956, 32296183]; ELOA2 (IntAct/BioGRID) [PMID 32296183]; GRN (IntAct) [PMID 32814053]; HTT (IntAct) [PMID 32814053]; KRT40 (IntAct/BioGRID) [PMID 25416956]; KRTAP10-1 (BioGRID) [PMID 32296183]; KRTAP10-3 (BioGRID) [PMID 25416956]; KRTAP10-6 (IntAct/BioGRID) [PMID 32296183]; KRTAP10-7 (IntAct/BioGRID) [PMID 32296183]; KRTAP10-8 (IntAct/BioGRID) [PMID 25416956, 32296183]; KRTAP12-3 (IntAct/BioGRID) [PMID 32296183]; LHX6 (IntAct/BioGRID) [PMID 32296183]; LMNA (BioGRID) [PMID 24623722]; MAPK9 (IntAct/BioGRID) [PMID 32296183]; MDFI (IntAct/BioGRID) [PMID 25416956, 32296183]; SPRED1 (IntAct) [PMID 32814053]; TRIM41 (IntAct/BioGRID) [PMID 25416956, 32296183]; WFS1 (IntAct) [PMID 32814053]; YTHDC1 (BioGRID) [PMID 34048709]; ZBTB8A (IntAct/BioGRID) [PMID 25416956, 32296183].